Organism: Homo sapiens
Source: Enrichr library GeneSigDB
Set type: gene signatures transcribed from tables of published papers
Resource: https://pubmed.ncbi.nlm.nih.gov/22110038/

Genes (46):
PTPN7, CALR, SLC7A6, CLUH, BCR, TK1, ZBTB48, VDAC1P2, PKMYT1, EIF4G1, SBNO2, KDM5C, UBTF, PPP5C, VCP, E2F4, RP4-753P9.3, PRRC2A, MLH1, SAFB, ARHGEF1, TYMS, YKT6, DVL1, PRKCSH,
IGHV3-74, SRC, MYO9B, GNA12, CNOT3, HMGA1, ACTN4, SMARCD1, SLC25A42, ATOSB, EGFL8, IGH, STXBP2, TOP3BP1, CDK16, AP000356.6, KCNAB2, PTPN1, SMG5, POR, TOMM40

Gene set: 15817677-TableS1b
Study: PMID:15817677
